L428 HAEMATOPOIETIC AND LYMPHOID TISSUE
Homo sapiens, Enrichr library Cancer Cell Line Encyclopedia

Set type: genes highly expressed in a cancer cell line relative to other lines
Resource: https://portals.broadinstitute.org/ccle/home

Genes (286):
ABCB10, ABCD2, ACSL6, ADGRE1, ADORA3, ADPRH, AEBP2, AICDA, ALG10, AMPH, ANKRD44, ANO3, AP4E1, AQP2, ARID5A, ARL6IP6, ASCL3, ASZ1, ATP1A4, ATP6AP1L, ATXN7L1, AVPR1A, BATF, BATF3, BCKDHB,
BCL2L10, C18orf54, C20orf204, C4orf54, C6orf58, C9orf40, CAMK4, CASQ1, CBLN3, CCDC136, CCL1, CCL17, CCL5, CCR4, CCR7, CD200R1, CD244, CD80, CD86, CDH8, CEND1, CEP83, CFAP57, CFI, CHRNA6,
CLEC16A, CLEC2D, CLNK, CNKSR2, COL22A1, COL9A2, COX14, CSF2, CTNS, CWF19L1, CX3CL1, CYB5B, CYP19A1, CYP1B1-AS1, CYP4Z1, D21S2088E, DENND2C, DENND4A, DMC1, DNAH7, DNAI3, DNAJC14, DNAJC5B, DRC9, DYNC2LI1,
EBI3, EDDM3A, EDDM3B, EED, EMB, ENO3, ENPP3, ENTREP1, EOMES, EPHB1, ERI1, ETNK1, FAM13A-AS1, FAM9C, FAXC, FBRS, FGF20, FGGY, FHAD1, FLJ25758, FNBP1, FOXN3, FRG2C, FRMPD3, FSIP1,
GBP5, GFM1, GIMAP8, GLOD4, GPR132, GPR15, GPR183, GPR55, GPR63, GPRIN3, GRK6, H1-1, HAAO, HCG4B, HELB, HERC3, HIBCH, HIPK1, HMHB1, HOXC5, HUS1B, ICMT-DT, IGHE, IGSF3, IL13,
IL18R1, IL1R2, IL21R, IL2RB, IL3RA, IL4I1, IL5, IL5RA, ILRUN, IRF5, ISM1, ISX, KCNH7, KLHL4, KRAS, KSR2, LINC00158, LINC00184, LINC01554, LOC100128909, LOC100129662, LOC100131733, LOC100499194, LOC100505474, LOC100506030,
LOC100506847, LOC100507000, LOC100507008, LOC100507039, LOC100507162, LOC100507330, LOC100507429, LOC151658, LOC285548, LOC285972, LOC338817, LOC401431, LOC731424, LRPPRC, LRRC32, LRRN3, LSP1, LTA, MAGEB1, MAGEB2, MAGI1, MAL, MAPKBP1, MCM10, MCOLN2,
MED23, MIIP, MIR155HG, MIR497HG, MSC, MTCL3, MTCP1, MTFR2, MYBPC2, MYH8, MYO1G, MYO3B, NDST4, NIM1K, NIPA1, NKAPP1, ODF2, OR5AK4P, OXER1, PAPOLG, PASK, PAX9, PCP4, PDE6B, PHACTR3,
PHF14, PIK3C2G, PIK3CG, PLA2G12B, POT1, PPM1L, PRAC1, PRAC2, RAB30, RAB6B, RACGAP1, RASL11A, RBM28, REPS2, RGS1, RGS9, RIPK1, RNF125, RNF19B, RORB, RPP30, RRN3P2, RUNX2, SAMM50, SAMSN1,
SEL1L, SENP1, SERPINB10, SH2D1A, SH2D1B, SHMT1, SIGLECL1, SLC13A4, SLC25A21, SLC26A4, SLC26A9, SLC41A1, SLC9A7, SMARCA2, SMG6, SMPD3, SNX11, SNX4, SOCS1, SP140, SPATA16, ST8SIA4, STAT4, STAT5A, STK17B,
STX11, TBK1, TEX29, TFEC, TGM5, THEMIS, TMEM71, TMOD1, TNFRSF11A, TNFRSF8, TNFSF14, TNIP3, TRAF1, TRAJ41, TRAV26-2, TRAV30, TRDC, TRDV3, TRIM48, TRIM55, TRIM69, TRPM6, TSPAN33, TTC39A, TTLL6,
TUBA3C, USP2, VASH2, VCPIP1, WDR48, WWOX, ZBTB24, ZNF365, ZNF541, ZNF747, ZPBP2
